PLAGL1 (Homo sapiens): relations recorded in curated interaction databases

PLAGL1 interacts with APEX1 (BioGRID) [PMID 28986522]; CCL22 (IntAct) [PMID 33179750]; CCL24 (IntAct) [PMID 33179750]; CREBBP (BioGRID) [PMID 16809786]; CSF2 (IntAct) [PMID 33179750]; CXCL5 (IntAct) [PMID 33179750]; DAXX (BioGRID) [PMID 20097304]; DDOST (BioGRID) [PMID 35271311]; EP300 (BioGRID) [PMID 16809786, 28260048]; HDAC1 (BioGRID) [PMID 18644983]; IFNK (IntAct) [PMID 33179750]; IL25 (IntAct) [PMID 33179750]; IL3 (IntAct) [PMID 33179750]; IL31 (IntAct) [PMID 33179750]; KANK2 (IntAct) [PMID 32296183]; KAT2B (BioGRID) [PMID 18663001]; KRTCAP2 (BioGRID) [PMID 35271311]; LTA (IntAct) [PMID 33179750]; OST4 (BioGRID) [PMID 35271311]; PIAS2 (BioGRID) [PMID 15208321]; PML (BioGRID) [PMID 20097304]; RPN1 (BioGRID) [PMID 35271311]; RPN2 (BioGRID) [PMID 35271311]; SMAD3 (BIND/IntAct/BioGRID/HPRD) [PMID 15231748]; SUMO1 (BioGRID) [PMID 22227369].
PLAGL1 interacts with TLE5 (IntAct/BioGRID) [PMID 32296183]; TP53 (BioGRID/HPRD) [PMID 11360197]; TP73 (BioGRID) [PMID 18663001]; TRIM25 (BioGRID) [PMID 29117863]; UBE2I (BioGRID) [PMID 17336575].